Organism: Homo sapiens
Source: Gene Ontology annotations
Aspect: biological process
Evidence codes: IMP mutant phenotype

Genes annotated directly (1):
- GREM1 (gremlin 1, DAN family BMP antagonist): involved in, IMP PMID:15539560

GO term: negative regulation of bone trabecula formation
Any process that stops, prevents or reduces the frequency, rate or extent of bone trabecula formation.
Identifier: GO:1900155
Synonyms: down regulation of bone trabecula formation; down regulation of bone trabeculation; down regulation of skeletal trabecula formation; down regulation of skeletal trabeculation; down-regulation of bone trabecula formation; down-regulation of bone trabeculation
Parent terms: is a negative regulation of developmental process; is a regulation of bone trabecula formation
Regulates: negatively regulates bone trabecula formation
